alpha-glucoside transmembrane transporter activity
Macaca mulatta, Gene Ontology annotations

Enables the transfer of alpha-glucosides from one side of a membrane to the other. Alpha-glucosides are glycosides in which the sugar group is a glucose residue, and the anomeric carbon of the bond is in an alpha configuration.

Identifier: GO:0015151
Parent terms: is a glucoside transmembrane transporter activity
Aspect: molecular function
Evidence codes: IEA electronic annotation

Genes annotated directly (2):
- SLC5A1 (solute carrier family 5 member 1): enables, IEA
- SLC5A2 (solute carrier family 5 member 2): enables, IEA
